Organism: Gallus gallus
Source: Gene Ontology annotations
Aspect: biological process
Evidence codes: IEA electronic annotation

Genes annotated directly (1):
- SENP6 (SUMO1/sentrin specific peptidase 6): involved in, IEA

Further genes annotated to more specific terms (88):
TNFAIP3, USP38, USP25, COPS7B, STAMBP, USP42, JOSD1, MINDY3, SENP8, USP30, COPS8, ABRAXAS2, USP45, MINDY4, USP54, TOR1A, OTUD3, BRCC3, USP22, USP14, VCPIP1, USP43, COPS2, USP35, UCHL5,
USP16, COPS5, USP34, USP8, OTUD7B, USP12-like, USP15, USP48, COPS3, USP4, USP53, YOD1, OTUD7A, ZRANB1, GPS1, USP20, USP24, USP13, USP33, USP10, BAP1, USP9, CYLD, SENP1, SPATA2,
OTUB1, STAMBPL1, SENP2, LOC420294, USP31, OTUD6A, COPS4, USP12, MINDY4B, A0A8V1AEV7, USP19, USP3, UCHL3, USP49, PSMD14, G3BP1, UCHL1, USP5, USP37, USP46, USP1, OTUD1, USP6, USP39, USP47,
SENP7, USPL1, OTUD4, USP44, USP28, ZC3H12A, OTU, USP41, USP2, USP40, USP7, A0A8V1ALD4, ATXN3

GO term: protein modification by small protein removal
A protein modification process in which one or more covalently attached groups of a small protein, such as ubiquitin or a ubiquitin-like protein, are removed from a target protein.
Identifier: GO:0070646
Parent terms: is a protein modification by small protein conjugation or removal
Child terms with annotated genes: protein deneddylation (9); protein deubiquitination (75); protein desumoylation (5)
